Set: PMC4188627 F3
Species: Homo sapiens
Database: Enrichr library PFOCR Pathways 2023
Study: PMC4188627
Set type: genes read from a pathway figure of a published paper
Resource: https://pfocr.wikipathways.org/

Genes (10):
- PCNA (proliferating cell nuclear antigen)
- CDK2 (cyclin dependent kinase 2)
- BUB3 (BUB3 mitotic checkpoint protein)
- RAD21 (RAD21 cohesin complex component)
- RPA3 (replication protein A3)
- MALL (mal, T cell differentiation protein like)
- DNA2 (DNA replication helicase/nuclease 2)
- CA14 (carbonic anhydrase 14)
- COMP (cartilage oligomeric matrix protein)
- CAR14
